Organism: Saccharomyces cerevisiae S288C
Source: Saccharomyces Genome Database phenotype annotations

Genes whose perturbation gives this phenotype (2):
- RTG3 (Rtg3p): null, classical genetics PMID:34576788
- RTG2 (Rtg2p): null, classical genetics PMID:34576788

Phenotype: respiratory metabolism: decreased rate (sodium chloride)
Parent terms: is a respiratory metabolism: decreased rate
